Organism: Mus musculus
Source: Mouse Genome Informatics, Mammalian Phenotype annotations of single-gene genotypes

Genes whose perturbation gives this phenotype (1):
- Igsf3 (immunoglobulin superfamily, member 3): Igsf3<em1Laap>/Igsf3<em1Laap> PMID:37821496

Phenotype: abnormal vagal neural crest cell migration
any anomaly in the migratory path or behavior of the neural crest cells (NCCs) that arise from the vagal (neck) region of the neural tube (vagal neural crest), adjacent to somites 1-7; at approximately E8.5-9 in the mouse, vagal NCCs invade the anterior foregut and migrate in a rostral to caudal direction to colonize the entire foregut, midgut, cecum, and hindgut and give rise to the majority of the enteric nervous system (ENS); colonization is complete by E15.5 (or after 7 weeks gestation in humans); the most caudal vagal NCCs, emanating from a region overlapping with the most anterior trunk NCCs, make a small contribution to the ENS of the esophagus and the anterior stomach
Identifier: MP:0013007
Parent terms: is a abnormal neural crest cell migration
